Diverticulosis and diverticulitis
Homo sapiens, Enrichr library PheWeb 2019

Set type: genes mapped to variants associated with a trait
Resource: http://pheweb.sph.umich.edu/

Genes (25):
- AC004754.1
- AC007461.1
- B3GALT1 (beta-1,3-galactosyltransferase 1)
- CPS1 (carbamoyl-phosphate synthase 1)
- DCUN1D3 (defective in cullin neddylation 1 domain containing 3)
- DNAH3 (dynein axonemal heavy chain 3)
- DOK6 (docking protein 6)
- ERI2 (ERI1 exoribonuclease family member 2)
- FAM234A (family with sequence similarity 234 member A)
- KLHDC3 (kelch domain containing 3)
- MCTP1 (multiple C2 and transmembrane domain containing 1)
- MOK (MOK protein kinase)
- NR3C2 (nuclear receptor subfamily 3 group C member 2)
- OGFRL1 (opioid growth factor receptor like 1)
- PEX6 (peroxisomal biogenesis factor 6)
- PPP2R5D (protein phosphatase 2 regulatory subunit B'delta)
- PTPRD (protein tyrosine phosphatase receptor type D)
- RAPGEF5 (Rap guanine nucleotide exchange factor 5)
- RBFOX1 (RNA binding fox-1 homolog 1)
- SLC39A10 (solute carrier family 39 member 10)
- SOX9 (SRY-box transcription factor 9)
- TCP10L3 (t-complex 10 like 3 (pseudogene))
- TRPM3 (transient receptor potential cation channel subfamily M member 3)
- VPS53 (VPS53 subunit of GARP complex)
- ZNF727 (zinc finger protein 727)
